mesoridazine
Homo sapiens, DSigDB

Evidence: approved drug, ChEMBL activity

Targets (3):
- HPGD (15-hydroxyprostaglandin dehydrogenase): Potency 3162.3 nM
- EHMT2 (euchromatic histone lysine methyltransferase 2): Potency 5623.4 nM; Potency 7943.3 nM
- HSD17B10 (hydroxysteroid 17-beta dehydrogenase 10): Potency 3981.1 nM
